silencing: abnormal
Saccharomyces cerevisiae S288C, Saccharomyces Genome Database phenotype annotations

Repression of transcription by altering the structure of chromatin, e.g. by conversion of large regions of DNA into an inaccessible state often called heterochromatin.

Genes whose perturbation gives this phenotype (58):
- ASF2 (Asf2p): overexpression, classical genetics, derepression of mating type loci, but not at telomeres PMID:9290207
- GAL11 (Gal11p): overexpression, large-scale survey PMID:14966276
- DOT1 (histone methyltransferase DOT1): overexpression, large-scale survey PMID:14966276
- SWI4 (SBF complex DNA-binding subunit SWI4): overexpression, large-scale survey PMID:14966276
- TAF14 (TATA-binding protein-associated factor TAF14): overexpression, large-scale survey PMID:14966276
- GDS1 (Gds1p): overexpression, large-scale survey PMID:14966276
- EPL1 (Epl1p): overexpression, large-scale survey PMID:14966276
- MRS6 (GTPase-activating protein MRS6): overexpression, large-scale survey PMID:14966276
- HSF1 (stress-responsive transcription factor HSF1): overexpression, large-scale survey PMID:14966276
- SAS5 (Sas5p): overexpression, large-scale survey PMID:14966276
- FLO8 (pseudo): overexpression, large-scale survey PMID:14966276
- SGF29 (Sgf29p): overexpression, large-scale survey PMID:14966276
- HFI1 (Hfi1p): overexpression, large-scale survey PMID:14966276
- LYS5 (holo-): overexpression, large-scale survey PMID:14966276
- ADA2 (chromatin-binding transcription regulator ADA2): overexpression, large-scale survey PMID:14966276
- SWA2 (auxilin-like protein SWA2): overexpression, large-scale survey PMID:14966276
- SGF73 (deubiquitination module subunit SGF73): overexpression, large-scale survey PMID:14966276
- TAF5 (chromatin modification protein): overexpression, large-scale survey PMID:14966276
- FUB1 (Fub1p): overexpression, large-scale survey PMID:14966276
- MIX14 (Mix14p): overexpression, large-scale survey PMID:14966276
- RLF2 (Rlf2p): null, classical genetics, telomeric silencing; decreased telomeric silencing PMID:9927445
- TAF12 (Taf12p): overexpression, large-scale survey PMID:14966276
- YAP1802 (Yap1802p): overexpression, large-scale survey PMID:14966276
- CAC2 (Cac2p): null, classical genetics, telomeric silencing; decreased telomeric silencing PMID:9927445
- EFM2 (S-adenosylmethionine-dependent methyltransferase): overexpression, large-scale survey PMID:14966276
- MED6 (mediator complex subunit MED6): overexpression, large-scale survey PMID:14966276
- AHC2 (Ahc2p): overexpression, large-scale survey PMID:14966276
- COG2 (Golgi transport complex subunit COG2): overexpression, large-scale survey PMID:14966276
- TAF9 (chromatin modification protein): overexpression, large-scale survey PMID:14966276
- TAF3 (Taf3p): overexpression, large-scale survey PMID:14966276
- SNF5 (Snf5p): overexpression, large-scale survey PMID:14966276
- MED8 (RNA polymerase II mediator complex subunit MED8): overexpression, large-scale survey PMID:14966276
- SNF6 (Snf6p): overexpression, large-scale survey PMID:14966276
- LGE1 (Lge1p): overexpression, large-scale survey PMID:14966276
- TFA2 (transcription factor TFIIE subunit TFA2): overexpression, large-scale survey PMID:14966276
- SPT20 (Spt20p): overexpression, large-scale survey PMID:14966276
- MND2 (Mnd2p): overexpression, large-scale survey PMID:14966276
- CRF1 (Crf1p): overexpression, large-scale survey PMID:14966276
- SPT15 (TATA-binding protein): overexpression, large-scale survey PMID:14966276
- RGT1 (Rgt1p): overexpression, large-scale survey PMID:14966276
- MED2 (Med2p): overexpression, large-scale survey PMID:14966276
- YBL081W (uncharacterized protein): overexpression, large-scale survey PMID:14966276
- TAF6 (TATA-binding protein-associated factor TAF6): overexpression, large-scale survey PMID:14966276
- YNG1 (Yng1p): overexpression, large-scale survey PMID:14966276
- SPT10 (Spt10p): overexpression, large-scale survey PMID:14966276
- GIC1 (Gic1p): overexpression, large-scale survey PMID:14966276
- MSI1 (Msi1p): null, classical genetics, telomeric silencing; decreased telomeric silencing PMID:9927445
- ACA1 (Aca1p): overexpression, large-scale survey PMID:14966276
- SPT21 (Spt21p): overexpression, large-scale survey PMID:14966276
- CUP2 (Cup2p): overexpression, large-scale survey PMID:14966276
- ICY1 (Icy1p): overexpression, large-scale survey PMID:14966276
- LEU3 (leucine-responsive transcriptional regulator LEU3): overexpression, large-scale survey PMID:14966276
- ROX3 (Rox3p): overexpression, large-scale survey PMID:14966276
- SWI5 (DNA-binding transcription factor SWI5): overexpression, large-scale survey PMID:14966276
- NGG1 (histone acetyltransferase NGG1): overexpression, large-scale survey PMID:14966276
- SFP1 (zinc-coordinating transcription factor SFP1): overexpression, large-scale survey PMID:14966276
- CLB1 (B-type cyclin CLB1): overexpression, large-scale survey PMID:14966276
- SAS2 (histone acetyltransferase): overexpression, large-scale survey PMID:14966276
